MAP3K13 (mitogen-activated protein kinase kinase kinase 13)
Homo sapiens, KEA3, ARCHS4.coexp library

Content: genes co-expressed with the kinase across public RNA-seq samples

Co-expressed genes (300):
ACBD7, ADAMTSL3, ADGRD2, AGO3, AMD1P4, ANKS4B, AP4S1, ARL3, ASB3, ASPA, ATP5MK, BBIP1, BCAS4, BEX1, BEX2, CA5A, CATSPERG, CCDC122, CCDC30, CCDC90B, CCNB3P1, CDKL5, CFAP221, CFAP69, CFAP92,
CHRNA7, CMC2, CNKSR3, COMMD6, COX16, COX17, COX20, COX7A2, COX7B, COXFA4, CRPPA, CRYBB2P1, CYP27C1, CYP46A1, DAAM1, DCDC1, DISP2, DMAC2L, DNAL1, DPYSL2, DRAXIN, DRC8, DYNLT1, DYNLT2B, EFCAB12,
EFCAB6, EFHC1, ELAVL4, ELOB, ELOC, ELOCP13, ELOCP15, ELOCP8, ELOCP9, EPPIN, F2RL3, FAAP24, FAM221A, FAM227A, FAM228B, FBXL20, FBXO15, FBXO48, FOXL2NB, FZD3, GALR1, GEMIN6, GK5, GPR137C, GSTA4,
GSTO2, GTF2H5, GTF2IRD2, GYG2P1, HCAR1, HERC2P5, HERC2P8, HNRNPA1P54, HSBP1, HTN1, HYPK, IFT22, IFT38, IGHD1-1, IGHD1-14, IGHD1-20, IGHD1-26, IGHD1-7, IGHD1OR15-1A, IGHD1OR15-1B, IGHD2-21, IGHD3OR15-3A, IGHD3OR15-3B, IGHD4-11, IGHD4-17,
IGHD4-23, IGHD4-4, IGHD4OR15-4A, IGHD4OR15-4B, IGHD5-12, IGHD5-18, IGHD5-24, IGHD5-5, IGHD5OR15-5A, IGHD5OR15-5B, IGHD6-13, IGHD6-19, IGHD6-25, IGHD6-6, IGHD7-27, IGHV1OR16-2, IGHVII-67-1, IGHVIII-22-2, IGHVIII-25-1, IMMP1L, INO80C, INTU, IRAK1BP1, IRGQ, KCNG4,
KCNV1, KCTD19, KIF6, KIR3DX1, KRTAP5-14P, LHFPL5, LINC02210, LIPH, LRRC49, LRRC57, LRTOMT, LYPD5, LYRM4, LYRM7, MAGI2, MAP1B, MARVELD3, MCF2L2, MGAT4C, MLLT11, MOGAT3, MORN3, MPLKIP, MPV17L, MRPL42,
MRPL48, MRPS17P1, MRPS33, MTND4P30, NCMAP, NDUFA3, NDUFB3, NDUFB4, NDUFB6, NDUFC1, NDUFV3, NME7, NMTRS-TGA3-1, NPAP1, NPFFR1, NREP, NSRP1, NUGGC, NXNL2, NYAP2, ODF2L, OLA1P3, OPHN1, OPRD1, OR7D2,
ORC4, P2RX5-TAX1BP3, PAAF1, PAK3, PCDHA10, PCDHA4, PCDHGA6, PDCD6IPP2, PDZD7, PET100, PGBD4, PKD1L2, PLEKHA5, PPP5D1P, PSPN, PTGR2, PXMP4, RBX1, RNFT2, RO60, RPAIN, RPAP2, RPS27L, RPS6KA5, RSPH3,
RUFY2, RUFY3, SANBR, SDHAF4, SELENOK, SEM1, SERF1A, SHISA9, SKP1, SLC1A6, SLC35E3, SLC51A, SLC9A4, SOX11, SOX4, SPATA6L, SPC25, SPIRE2, SRP14, SSTR2, STMN1, SYNJ2BP, TAGLN3, TCF23, TCTN1,
TEX9, TLCD2, TMEM14A, TMEM192, TMEM212, TMEM213, TMEM258, TMEM266, TMSB15A, TMSB15B, TOGARAM2, TOR1AIP2, TPH2, TRAPPC2, TRBD1, TRDD1, TRDD2, TRDD3, TRIM60P10Y, TRIM73, TRMT9B, TSLIG1, TSLIG3C, TSPY16P, TSPY21P,
TUBA1A, UBL5, UQCC2, UQCR10, UQCRQ, USHBP1, USP9YP24, WDPCP, WSB1, WTIP, XKR4, XKR9, XPNPEP3, YWHAEP2, ZBTB8A, ZBTB8B, ZC2HC1A, ZDHHC15, ZFP14, ZKSCAN3, ZNF26, ZNF283, ZNF320, ZNF382, ZNF397,
ZNF431, ZNF445, ZNF471, ZNF506, ZNF527, ZNF554, ZNF556, ZNF562, ZNF626, ZNF665, ZNF667, ZNF674, ZNF677, ZNF70, ZNF713, ZNF716, ZNF726, ZNF738, ZNF774, ZNF785, ZNF793, ZNF8, ZNF814, ZNF829, ZNF891
